Pathway: tRNA splicing
Species: Homo sapiens
Database: HumanCyc, ConsensusPathDB

Genes (5):
- TRPT1 (tRNA phosphotransferase 1)
- TSEN15 (tRNA splicing endonuclease subunit 15)
- TSEN2 (tRNA splicing endonuclease subunit 2)
- TSEN34 (tRNA splicing endonuclease subunit 34)
- TSEN54 (tRNA splicing endonuclease subunit 54)
